Ras guanyl-nucleotide exchange factor complex
Dictyostelium discoideum, Gene Ontology annotations

A protein complex which is capable of Ras guanyl-nucleotide exchange factor activity.

Identifier: GO:1905742
Parent terms: is a protein-containing complex
Aspect: cellular component
Evidence codes: IDA direct assay; IMP mutant phenotype

Genes annotated directly (6):
- DDB_G0270932 (Ras GTPase domain-containing protein): part of, IDA PMID:20493808
- DDB_G0283187 (protein phosphatase): part of, IDA PMID:20493808
- DG1105 (armadillo-like helical domain-containing protein): part of, IDA PMID:20493808
- gefA (Ras guanine nucleotide exchange factor): part of, IDA PMID:20493808
- gefH (Ras guanine nucleotide exchange factor): part of, IDA PMID:20493808; IMP PMID:20493808
- pppA (protein phosphatase 2A scaffold subunit): part of, IDA PMID:20493808
